Relations of Homo sapiens MAP3K19 in curated interaction databases, through Pathway Commons

MAP3K19 interacts with CDC42 (BioGRID) [PMID 31478661]; ZDHHC17 (BioGRID) [PMID 24705354].